Organism: Homo sapiens
Source: Enrichr library Rare Diseases AutoRIF ARCHS4 Predictions
Set type: genes associated with a disease
Resource: https://amp.pharm.mssm.edu/geneshot/

Genes (200):
CASP5, IL10RA, CCR1, AQP9, FLVCR2, ADGRE2, LAP3, ADORA2A, EMILIN2, MOB3C, CSF1R, CCRL2, STAT5A, CTSB, GNAI2, HLA-A, SBNO2, UNC93B1, NIPAL4, LGALS9, IRF5, SPSB1, LAPTM5, C1QA, LAMP1,
LHFPL2, FTH1, TNFRSF14, HK3, DHX58, SLC2A6, PFKFB3, SPHK1, GM2A, TOM1, MAP2K3, STAB1, SIRPA, MSC, PTGS2, NOD2, ARAP1, IER3, IFIT3, ELL, IRAK2, CMKLR1, SLAMF7, PARP12, RNF19B,
CD68, LYN, RHOG, SQOR, ELF4, LILRB5, LILRB1, CCR5, PARP10, SOCS3, FOSL2, NCF2, HELZ2, MYO9B, TNFAIP2, IL15RA, MAN2B1, PPP1R18, C5AR1, CTSH, MMP9, SRC, TNIP1, LITAF, ICAM1,
TYMP, CD274, SIGLEC9, ARHGAP31, NFKB1, IFIH1, GRINA, OGFR, IL27, TMEM127, CEBPB, CD163, TRIP10, CTSZ, ACP5, RNASE1, THEMIS2, SOCS1, TAP1, BCL3, EFHD2, RAB7B, MMP19, NPL, GAA,
CHST11, PLEKHM2, RAB20, RELB, IFI30, CXCL16, SLC15A3, CAPG, METRNL, OASL, FCER1G, VSIG4, ACOD1, LCP2, ACSL1, PML, EHD1, IL1B, SLAMF1, TLR8, MGAT1, NPC2, TCIRG1, CYBA, CH507-9B2.1,
NFKBIE, CREG1, HCK, ZC3H12A, GRN, TRIM25, ZNFX1, PIM3, OSCAR, PIK3AP1, FERMT3, LY96, MAPKAPK2, NFKB2, PLEKHO1, GRAMD1A, FOLR2, TLR2, CTSD, IL10, ITGAX, IFNGR2, CD40, CXCL3, TNFAIP8,
DRAM1, STX11, PIK3R5, CYBB, LGMN, ADPRH, PLEKHO2, LILRB4, IL1RN, CTSS, SOD2, PILRA, PRKCD, GPR132, CTSL, RAPGEF1, CD14, AP5B1, C1QC, CHMP4B, ADA2, PLAUR, TNF, CCL3L3, C3AR1,
SLC43A2, VAV1, SPI1, ABCD1, MX2, LILRB2, LILRB3, TRAF1, TYROBP, SIGLEC1, PTPN1, GPR84, FCGRT, AMPD3, FTL, GBP2, TICAM1, CD4, APOBR, PSAP, VASP, LACTB, NR1H3, NINJ1, TNFRSF1B

Gene list: Synovitis
